CC2D1A (coiled-coil and C2 domain containing 1A)
Homo sapiens, ChEA3 tissue library, skin

Content: genes co-expressed with the factor in samples of this tissue

Co-expressed genes (300):
SIN3B, TMEM259, KMT2B, TNK2, FBRS, MAP2K7, ANAPC2, REXO1, DNM2, ZNF598, SH3GLB2, MIB2, ZNF316, MED25, CIC, CEP170B, MINK1, SYMPK, DOCK6, TEPSIN, ULK1, EVI5L, SBF1, CLUH, INTS11,
ACAP3, SCRIB, HDAC10, PPP6R1, UPF1, STRN4, CLASRP, HGS, USF2, PPP1R12C, PTPN23, RHOT2, EPN1, EPS8L2, FZR1, XAB2, HSF1, DGKZ, TELO2, GNB2, TBC1D9B, TRABD, NAPA, GSK3A, PPP1R16A,
PRKD2, PLEKHN1, STK11, MAP2K2, SH3GL1, EML3, CIZ1, DUS1L, NEURL4, WDTC1, KIFC2, SUPT5H, ZNF865, AP2A1, RABL6, CAPN15, PNPLA2, ZSWIM8, ATG2A, FHIP2B, SCAMP4, AP1B1, DCAF15, TLE5, MAPRE3,
MARK4, ZMIZ2, SF3A2, ATF6B, SCAF1, ZNF385A, TOLLIP, PCNX3, MAP3K6, INF2, RAB40C, PLEKHH3, CXXC1, SLC27A4, PFKL, GNA11, PPP1R13L, PPFIA3, GRK2, PHRF1, ARHGEF1, ARHGDIA, RANGAP1, LRSAM1, PRKACA,
KAT2A, WIZ, ATXN2L, MROH1, RAB11B, TRAF7, SNRNP70, TOM1L2, CENPT, MBD3, NDOR1, INTS1, CRTC2, RAD23A, PLEKHM2, FAM193B, AGAP3, CDK11B, MYO18A, CDC42EP1, MAEA, MED16, RNF126, LDB1, PLXNB2,
SHKBP1, NPEPL1, DGCR2, ZNF653, USP20, FURIN, MARK2, AKT2, TBC1D17, MBD6, PPP1R37, AP3D1, CASKIN2, CAMTA2, PAK4, WBP2, GIGYF1, ABHD17A, CLPTM1, CNOT12, TRAPPC14, D2HGDH, CPTP, SPSB3, TYK2,
ADAT3, PIEZO1, PIAS4, RAB1B, STARD3, AMN, SH2B1, AKT1S1, PITPNM2, ZNF512B, MLF2, CSNK1D, SGTA, COPE, CCDC9, TSC22D4, MICALL2, RP11-5A19.5, FKBP8, CAPN1, BAG6, INO80E, GAK, WASH7P, PRKCSH,
BAIAP2, MAP7D1, RFNG, ANO8, ATG4D, PNKP, SGSM3, ZC3H3, MAP3K10, DOT1L, FBXL19, CHMP1A, PPDPF, ZNF205, MRPL4, PKD1, IRF2BP1, MAPK7, RELA, SEPTIN5, SBNO2, UBALD1, CPSF1, LMNTD2, HSPB1,
SYVN1, ATN1, ULK3, RP11-2C24.9, OGFR, ABCB8, ESPN, PRPF6, BICRA, RBM42, IRF3, FO538757.1, SCYL1, RANBP3, BRF1, MED15, KLC2, CDC42BPG, ZFTRAF1, PPP6R2, ZFPM1, BTBD2, ERF, RNF208, NCOR2,
CACTIN, PPP1R9B, ENGASE, CTDP1, ABCA7, SGSM2, RPL28, PLCB3, CSNK1G2, LMF2, ACADVL, REEP4, SPNS1, GPR137, GIT1, SCAP, PIDD1, AP5Z1, GLI4, FAAP100, PKP3, DDX54, RARG, CDC37, MAPK8IP3,
TPRN, TNRC18, SSH3, NISCH, NELFB, PYCR2, MLLT1, C1orf159, MIGA2, SIRT6, AHDC1, QTRT1, ATG4B, GRN, ANKRD11, SART1, ZER1, DLGAP4, OGDH, PLEKHG5, COASY, TNPO2, LTBP4, ATP13A1, HIP1R,
PHLDB3, SACK1G, MTA1, ZDHHC18, PIGQ, SORBS3, SETD1A, GPC1, AC138969.4, RAB24, DPP9, CSK, HR, BAP1, HDAC5, CRTC1, RP11-1212A22.1, MYBBP1A, ZBTB7B, OTUD5, LONP1, ADRM1, DUS3L, UBXN6, SLC38A10
